LRATD1 (Homo sapiens): relations recorded in MSigDB transcription factor motif sets

LRATD1 has its expression controlled by CBFA2T2; CBFA2T3; LEF1; MYOG; RUNX1; RUNX2; SP1; TCF3; ZNF423.